RNA Polymerase II Transcription
Homo sapiens, miEAA, miRPathDB Reactome mature

microRNAs (303):
hsa-miR-34a-5p, hsa-miR-146a-3p, hsa-miR-1293, hsa-miR-92a-1-5p, hsa-miR-6839-3p, hsa-miR-515-5p, hsa-miR-134-5p, hsa-miR-491-5p, hsa-miR-146a-5p, hsa-miR-574-3p, hsa-miR-1-3p, hsa-miR-197-3p, hsa-miR-519a-5p, hsa-miR-205-5p, hsa-miR-514b-3p, hsa-miR-34b-5p, hsa-miR-6822-3p, hsa-miR-125b-5p, hsa-miR-519c-5p, hsa-miR-548ay-3p, hsa-miR-766-5p, hsa-miR-181c-5p, hsa-miR-519a-3p, hsa-miR-519b-5p, hsa-miR-361-5p,
hsa-miR-301a-3p, hsa-miR-301a-5p, hsa-miR-6126, hsa-miR-107, hsa-miR-23a-3p, hsa-miR-214-3p, hsa-miR-200c-5p, hsa-miR-628-3p, hsa-miR-6512-5p, hsa-miR-519d-3p, hsa-miR-3118, hsa-miR-3064-3p, hsa-miR-3144-3p, hsa-miR-1180-3p, hsa-miR-488-3p, hsa-miR-4507, hsa-miR-548at-3p, hsa-miR-4639-5p, hsa-miR-144-5p, hsa-miR-488-5p, hsa-miR-21-5p, hsa-miR-1185-1-3p, hsa-miR-4643, hsa-miR-376b-3p, hsa-miR-4483,
hsa-miR-15a-5p, hsa-miR-224-5p, hsa-miR-3668, hsa-miR-4712-5p, hsa-miR-654-3p, hsa-miR-200a-3p, hsa-miR-5692a, hsa-miR-3191-5p, hsa-miR-3616-3p, hsa-miR-4509, hsa-miR-17-5p, hsa-miR-30b-5p, hsa-miR-429, hsa-miR-6878-5p, hsa-miR-3606-3p, hsa-miR-664b-3p, hsa-miR-629-5p, hsa-miR-485-3p, hsa-miR-135a-5p, hsa-miR-497-5p, hsa-miR-195-5p, hsa-miR-518e-5p, hsa-miR-301b-5p, hsa-miR-3666, hsa-miR-125b-1-3p,
hsa-miR-3925-3p, hsa-miR-149-3p, hsa-miR-199a-3p, hsa-miR-1257, hsa-miR-106b-5p, hsa-miR-212-3p, hsa-miR-6508-5p, hsa-miR-98-5p, hsa-let-7c-5p, hsa-miR-5693, hsa-miR-504-5p, hsa-miR-4766-5p, hsa-miR-519c-3p, hsa-miR-579-3p, hsa-miR-6838-5p, hsa-miR-20b-5p, hsa-miR-6819-5p, hsa-miR-548aa, hsa-miR-183-3p, hsa-miR-6766-5p, hsa-miR-523-5p, hsa-miR-6737-5p, hsa-miR-6850-5p, hsa-miR-24-3p, hsa-miR-101-5p,
hsa-miR-219a-1-3p, hsa-miR-586, hsa-miR-200a-5p, hsa-miR-346, hsa-miR-1276, hsa-miR-3529-3p, hsa-let-7b-5p, hsa-miR-3921, hsa-miR-556-3p, hsa-miR-378a-3p, hsa-miR-2054, hsa-miR-140-5p, hsa-miR-2861, hsa-miR-6076, hsa-miR-34a-3p, hsa-miR-590-5p, hsa-miR-18a-5p, hsa-miR-548t-3p, hsa-miR-425-5p, hsa-miR-130a-3p, hsa-miR-19a-3p, hsa-miR-323a-3p, hsa-miR-17-3p, hsa-miR-320c, hsa-miR-93-5p,
hsa-miR-30e-3p, hsa-miR-624-3p, hsa-miR-6749-5p, hsa-miR-199a-5p, hsa-miR-103a-3p, hsa-miR-29b-3p, hsa-miR-296-3p, hsa-miR-301b-3p, hsa-miR-92a-3p, hsa-miR-514a-3p, hsa-miR-6503-5p, hsa-miR-31-5p, hsa-miR-6812-5p, hsa-miR-449a, hsa-miR-5696, hsa-miR-98-3p, hsa-miR-760, hsa-miR-8067, hsa-miR-5003-5p, hsa-miR-708-5p, hsa-miR-145-5p, hsa-miR-1298-5p, hsa-miR-149-5p, hsa-let-7g-5p, hsa-miR-584-5p,
hsa-miR-6757-3p, hsa-miR-29a-3p, hsa-miR-193a-3p, hsa-let-7f-2-3p, hsa-miR-6795-5p, hsa-miR-499a-3p, hsa-miR-6826-5p, hsa-miR-6820-5p, hsa-miR-153-5p, hsa-miR-4527, hsa-miR-155-5p, hsa-miR-27a-3p, hsa-miR-1297, hsa-miR-1179, hsa-miR-520c-5p, hsa-miR-423-3p, hsa-miR-10b-5p, hsa-miR-675-5p, hsa-miR-1261, hsa-miR-126-3p, hsa-miR-181a-5p, hsa-miR-4777-5p, hsa-miR-196a-5p, hsa-miR-6887-5p, hsa-miR-30a-5p,
hsa-miR-509-3p, hsa-miR-744-5p, hsa-miR-33b-5p, hsa-miR-203a-5p, hsa-miR-7154-3p, hsa-miR-92a-2-5p, hsa-miR-3927-5p, hsa-miR-202-3p, hsa-miR-503-5p, hsa-miR-3940-5p, hsa-miR-503-3p, hsa-miR-6079, hsa-miR-410-3p, hsa-miR-4653-5p, hsa-miR-33a-3p, hsa-miR-494-3p, hsa-miR-6731-5p, hsa-miR-20a-5p, hsa-miR-30c-1-3p, hsa-miR-106a-5p, hsa-miR-19b-3p, hsa-miR-550a-3p, hsa-miR-101-3p, hsa-miR-454-3p, hsa-let-7d-5p,
hsa-miR-513a-3p, hsa-miR-181b-5p, hsa-miR-30d-3p, hsa-miR-148a-3p, hsa-miR-26a-5p, hsa-miR-376c-3p, hsa-miR-96-5p, hsa-miR-652-3p, hsa-miR-524-5p, hsa-miR-325, hsa-miR-4262, hsa-miR-8057, hsa-miR-7162-3p, hsa-let-7a-3p, hsa-miR-23b-3p, hsa-miR-548as-3p, hsa-miR-22-3p, hsa-miR-199b-5p, hsa-miR-23c, hsa-miR-4295, hsa-miR-1-5p, hsa-miR-770-5p, hsa-miR-222-3p, hsa-miR-6802-5p, hsa-miR-6757-5p,
hsa-miR-138-5p, hsa-miR-493-3p, hsa-miR-4760-3p, hsa-miR-133a-3p, hsa-miR-16-5p, hsa-miR-27b-3p, hsa-miR-6069, hsa-miR-6756-5p, hsa-miR-892b, hsa-miR-6859-3p, hsa-miR-526b-3p, hsa-let-7a-5p, hsa-miR-34c-5p, hsa-miR-766-3p, hsa-miR-4799-5p, hsa-miR-629-3p, hsa-miR-185-5p, hsa-miR-569, hsa-miR-152-3p, hsa-miR-183-5p, hsa-let-7f-5p, hsa-miR-30e-5p, hsa-miR-206, hsa-let-7e-5p, hsa-miR-6853-3p,
hsa-miR-15b-5p, hsa-miR-1825, hsa-miR-130b-3p, hsa-miR-548ap-3p, hsa-miR-125a-5p, hsa-miR-216b-5p, hsa-miR-200c-3p, hsa-miR-21-3p, hsa-miR-4302, hsa-miR-184, hsa-miR-133b, hsa-miR-155-3p, hsa-miR-522-5p, hsa-miR-6797-3p, hsa-miR-4513, hsa-miR-519e-5p, hsa-miR-29c-3p, hsa-miR-513c-3p, hsa-miR-646, hsa-miR-33a-5p, hsa-miR-133a-5p, hsa-miR-182-5p, hsa-miR-518f-5p, hsa-miR-671-5p, hsa-miR-424-5p,
hsa-miR-34b-3p, hsa-miR-6855-3p, hsa-miR-615-3p, hsa-miR-30c-2-3p, hsa-miR-484, hsa-miR-376a-3p, hsa-miR-518d-5p, hsa-miR-543, hsa-miR-186-5p, hsa-miR-1185-2-3p, hsa-miR-6788-5p, hsa-miR-30a-3p, hsa-miR-3678-3p, hsa-miR-4474-3p, hsa-miR-154-5p, hsa-miR-221-3p, hsa-miR-4729, hsa-miR-143-3p, hsa-miR-223-3p, hsa-miR-8085, hsa-miR-30c-5p, hsa-miR-505-5p, hsa-miR-200b-3p, hsa-miR-130a-5p, hsa-miR-203a-3p,
hsa-miR-193b-3p, hsa-miR-5694, hsa-miR-4465
